GO term: beta-mannosidase activity
Species: Aspergillus nidulans FGSC A4
Database: Gene Ontology annotations
Description: Catalysis of the hydrolysis of terminal, non-reducing beta-D-mannose residues in beta-D-mannosides.
Identifier: GO:0004567
Parent terms: is a mannosidase activity
Child terms with annotated genes: mannan endo-1,4-beta-mannosidase activity (9)
Aspect: molecular function
Evidence codes: IBA biological aspect of ancestor; IDA direct assay; IEA electronic annotation

Genes annotated directly (2):
- mndB: enables, IDA PMID:16844780; IBA; IEA
- mndA: enables, IBA; IEA

Further genes annotated to more specific terms (9):
- manF (protein manD)
- ANIA_03326 (uncharacterized protein)
- manD
- manA
- ANIA_03336 (uncharacterized protein)
- manC
- ANIA_02709 (protein eglE)
- manE
- manB
